Organism: Danio rerio
Source: ZFIN single-gene phenotypes, by affected structure or process
Aspect: biological process

Genes whose perturbation gives this phenotype (4):
- ext2 (exostosin glycosyltransferase 2): (decreased occurrence) ext2<tw25e/tw25e>; y1Tg ZDB-PUB-120809-5; (process quality) ext2<tw25e/tw25e>; y1Tg ZDB-PUB-120809-5
- uxs1 (UDP-glucuronate decarboxylase 1): (decreased occurrence) uxs1<hi954Tg/hi954Tg>; y1Tg ZDB-PUB-120809-5
- extl3 (exostosin like glycosyltransferase 3): (process quality) extl3<tm70g/tm70g>; y1Tg ZDB-PUB-120809-5; (decreased occurrence) extl3<tm70g/tm70g>; y1Tg ZDB-PUB-120809-5
- b3gat3 (beta-1,3-glucuronyltransferase 3 (glucuronosyltransferase I)): (decreased occurrence) b3gat3<hi307Tg/hi307Tg>; y1Tg ZDB-PUB-120809-5

Phenotype: heparan sulfate proteoglycan biosynthetic process
The chemical reactions and pathways resulting in the formation of heparan sulfate proteoglycans, which consist of a core protein linked to a heparan sulfate glycosaminoglycan. The heparan sulfate chain is composed of the repeating disaccharide unit beta-(1,4)-N-acetyl-D-glucosamine-alpha-(1,4)-hexuronic acid, the former being either sulfated or deacetylated on its amino group as well as sulfated on one of its hydroxyl groups, and the latter being e a mixture of sulfated and nonsulfated D-glucuronic and L-iduronic acids. Heparan sulfate chains are covalently linked to serine/threonine residues (O-linked) of the core protein via a tetrasaccharide linker sequence (xylose-galactose-galactose-glucuronate).
Identifier: GO:0015012
Synonyms: heparan sulfate proteoglycan anabolism; heparan sulfate proteoglycan biosynthesis; heparan sulfate proteoglycan formation; heparan sulfate proteoglycan synthesis; heparan sulphate proteoglycan biosynthesis; heparan sulphate proteoglycan biosynthetic process
Parent terms: is a proteoglycan biosynthetic process; is a heparan sulfate proteoglycan metabolic process; is a protein O-linked glycosylation via xylose
